# anterior abdominal wall muscle

Organism: Mus musculus
Source: Alliance of Genome Resources curated wild-type expression
Aspect: anatomical structure

Genes expressed here (20):
- Hes6 (hairy and enhancer of split 6): (TS22, RNA in situ) PMID:10906477; (TS21, RNA in situ) PMID:10906477
- Cdkn1c (cyclin dependent kinase inhibitor 1C): (TS23, immunohistochemistry) PMID:11677056
- Egln3 (egl-9 family hypoxia-inducible factor 3): (TS22, immunohistochemistry) PMID:10543731
- Acta2 (actin alpha 2, smooth muscle, aorta): (TS21, immunohistochemistry) PMID:10208749
- Fhl1 (four and a half LIM domains 1): (TS22, RNA in situ) PMID:10906474
- Stc1 (stanniocalcin 1): (TS21, immunohistochemistry) PMID:10810309
- Dpt (dermatopontin): (TS23, RNA in situ) PMID:21267068
- Fgf7 (fibroblast growth factor 7): (TS24, RNA in situ) PMID:7655084
- Tmem14c (transmembrane protein 14C): (TS23, RNA in situ) PMID:21267068
- Pitx2 (paired-like homeodomain transcription factor 2): (TS23, RNA in situ) PMID:21267068
- Vgll3 (vestigial like family member 3): (TS23, RNA in situ) PMID:19118645
- Epha3 (Eph receptor A3): (TS23, RNA in situ) PMID:21267068
- Pitx1 (paired-like homeodomain transcription factor 1): (TS23, RNA in situ) PMID:21267068
- Adhfe1 (alcohol dehydrogenase, iron containing, 1): (TS23, RNA in situ) PMID:21267068
- Nrk (Nik related kinase): (TS21, RNA in situ) PMID:10559491
- Hacd1 (3-hydroxyacyl-CoA dehydratase 1): (TS22, RNA in situ) PMID:10644438
- Wt1 (WT1 transcription factor): (TS21, RNA in situ) PMID:8382938
- Ntn1 (netrin 1): (TS23, RNA in situ) PMID:21267068
- Chrng (cholinergic receptor, nicotinic, gamma polypeptide): (TS23, RNA in situ) PMID:21267068
- Fndc5 (fibronectin type III domain containing 5): (TS21, RNA in situ) PMID:12112469

Further genes annotated to more specific terms (6):
Tpm1, Tpm2, Plp1, Ano1, Art5, Pygm

Identifier: EMAPA:17745
Parent terms: part of anterior abdominal wall musculature
Child terms with annotated genes: rectus abdominis (4); transversus abdominis (4); oblique abdominal muscle (6)
